Organism: Homo sapiens
Source: Human Phenotype Ontology gene annotations

Genes with this phenotype in their diseases (13):
- APOE (apolipoprotein E): sea-blue histiocyte syndrome (OMIM:269600)
- AR (androgen receptor): Complete androgen insensitivity syndrome (ORPHA:99429, frequent)
- CYP17A1 (cytochrome P450 family 17 subfamily A member 1): Congenital adrenal hyperplasia due to 17-alpha-hydroxylase deficiency (ORPHA:90793, occasional)
- EPS8L3 (EPS8 signaling adaptor L3): hypotrichosis 5 (OMIM:612841)
- GJB2 (gap junction protein beta 2): autosomal dominant keratitis-ichthyosis-hearing loss syndrome (OMIM:148210, 1/1)
- GJB6 (gap junction protein beta 6): Hidrotic ectodermal dysplasia (ORPHA:189, occasional); Clouston syndrome (OMIM:129500)
- HR (HR lysine demethylase and nuclear receptor corepressor): alopecia universalis congenita (OMIM:203655, 11/11)
- ITGB4 (integrin subunit beta 4): epidermolysis bullosa, junctional 5A, intermediate (OMIM:619816, 1/2)
- LSS (lanosterol synthase): hypotrichosis 14 (OMIM:618275, 4/6)
- PPP2R3C (protein phosphatase 2 regulatory subunit B''gamma): gonadal dysgenesis, dysmorphic facies, retinal dystrophy, and myopathy (OMIM:618419, 1/4)
- SNRPE (small nuclear ribonucleoprotein polypeptide E): hypotrichosis 11 (OMIM:615059)
- TBX3 (T-box transcription factor 3): Ulnar-mammary syndrome (ORPHA:3138, very frequent)
- ZBTB20 (zinc finger and BTB domain containing 20): Primrose syndrome (OMIM:259050)

Phenotype: Absent axillary hair
Absence of axillary hair.
Identifier: HP:0002221
Parent terms: is a Absent hair; is a Abnormality of the axillary hair
